microRNA set: Hematologic Neoplasms
Species: Homo sapiens
Database: miEAA, HMDD precursor

microRNAs (31):
- hsa-mir-1226
- hsa-mir-125b-1
- hsa-mir-125b-2
- hsa-mir-146a
- hsa-mir-149
- hsa-mir-150
- hsa-mir-152
- hsa-mir-155
- hsa-mir-15a
- hsa-mir-16-1
- hsa-mir-17
- hsa-mir-181a-2
- hsa-mir-18a
- hsa-mir-193b
- hsa-mir-19a
- hsa-mir-19b-1
- hsa-mir-20a
- hsa-mir-21
- hsa-mir-221
- hsa-mir-222
- hsa-mir-223
- hsa-mir-23b
- hsa-mir-31
- hsa-mir-372
- hsa-mir-373
- hsa-mir-378a
- hsa-mir-497
- hsa-mir-520c
- hsa-mir-708
- hsa-mir-92a-1
- hsa-mir-93
